Organism: Gallus gallus
Source: Gene Ontology annotations
Aspect: molecular function
Evidence codes: IBA biological aspect of ancestor; IEA electronic annotation

Genes annotated directly (1):
- FA2H: enables, IEA; IBA

GO term: fatty acid 2-hydroxylase activity
Catalysis of the hydroxylation of the C-2 position in a fatty acid. The 2-hydroxylation may occur on free fatty acids or within the fatty acyl chain of a sphingolipid.
Identifier: GO:0080132
Synonyms: fatty acid alpha-hydroxylase activity
Parent terms: is a oxidoreductase activity, acting on paired donors, with incorporation or reduction of molecular oxygen, another compound as one donor, and incorporation of one atom of oxygen
Child terms with annotated genes: free fatty acid 2-hydroxylase activity (1); 4-hydroxysphinganine ceramide fatty acyl 2-hydroxylase activity (1)
